Organism: Homo sapiens
Source: DSigDB
Evidence: text mining of abstracts

Genes named with it (1):
- IL13 (interleukin 13): PMID 23681835, 22356350, 21832863, 21477425, 24504481, 20425499

Compound: AZELASTINE HYDROCHLORIDE
